Gene list: deubiquitinase
Organism: Homo sapiens
Source: Harmonizome dataset GeneRIF Biological Term Annotations
Set type: biological term
Association: gene-biological term associations from literature-supported statements describing functions of genes
Measurement: association by literature curation
Catalysis of the thiol-dependent hydrolysis of a peptide bond formed by the C-terminal glycine of ubiquitin. (Gene Ontology, GO_0004843)

Genes (43):
- AKT1 (AKT serine/threonine kinase 1)
- ATXN7L3 (ataxin 7 like 3)
- BAP1 (BRCA1 associated deubiquitinase 1)
- BIRC2 (baculoviral IAP repeat containing 2)
- BIRC3 (baculoviral IAP repeat containing 3)
- CCNA1 (cyclin A1)
- CDH1 (cadherin 1)
- CDK2 (cyclin dependent kinase 2)
- DAXX (death domain associated protein)
- ENY2 (ENY2 transcription and export complex 2 subunit)
- FOXO3 (forkhead box O3)
- GATA3 (GATA binding protein 3)
- H2AC20 (H2A clustered histone 20)
- H2BC21 (H2B clustered histone 21)
- HCFC1 (host cell factor C1)
- HERC2 (HECT and RLD domain containing E3 ubiquitin protein ligase 2)
- HES1 (hes family bHLH transcription factor 1)
- IFNB1 (interferon beta 1)
- KAT5 (lysine acetyltransferase 5)
- MCL1 (MCL1 apoptosis regulator, BCL2 family member)
- MDM2 (MDM2 proto-oncogene)
- MTOR (mechanistic target of rapamycin kinase)
- MYSM1 (Myb like, SWIRM and MPN domains 1)
- OTUD5 (OTU deubiquitinase 5)
- OTUD7B (OTU deubiquitinase 7B)
- PEX5 (peroxisomal biogenesis factor 5)
- PHLPP1 (PH domain and leucine rich repeat protein phosphatase 1)
- RASSF1 (Ras association domain family member 1)
- TLR7 (toll like receptor 7)
- TNFAIP3 (TNF alpha induced protein 3)
- TP53 (tumor protein p53)
- TRAF2 (TNF receptor associated factor 2)
- TRAF6 (TNF receptor associated factor 6)
- UCHL3 (ubiquitin C-terminal hydrolase L3)
- USP16 (ubiquitin specific peptidase 16)
- USP19 (ubiquitin specific peptidase 19)
- USP21 (ubiquitin specific peptidase 21)
- USP22 (ubiquitin specific peptidase 22)
- USP37 (ubiquitin specific peptidase 37)
- USP4 (ubiquitin specific peptidase 4)
- USP49 (ubiquitin specific peptidase 49)
- USP7 (ubiquitin specific peptidase 7)
- USP9X (ubiquitin specific peptidase 9 X-linked)
